# autosomal recessive nonsyndromic deafness 8

Organism: Rattus norvegicus
Source: Rat Genome Database disease ontology annotations
Evidence codes: ISO sequence orthology

An autosomal recessive nonsyndromic deafness that has material basis in mutation in the TMPRSS3 gene on chromosome 21q22.

Genes annotated directly (1):
- Tmprss3 (transmembrane serine protease 3): ISO from OMIM; ISO from ClinVar PMID:11137999

Identifier: DOID:0110527
Synonyms: autosomal recessive deafness 8; AUTOSOMAL RECESSIVE NONSYNDROMIC HEARING LOSS 8; Deafness, Autosomal Recessive 10; Deafness, Autosomal Recessive 8/10; DEAFNESS, CHILDHOOD-ONSET NEUROSENSORY, AUTOSOMAL RECESSIVE 8; DFNB10
Parent terms: is a autosomal recessive nonsyndromic deafness
